# Epilepsy (part 2 of 2)

Organism: Homo sapiens
Source: Harmonizome dataset DISEASES Text-mining Gene-Disease Association Evidence Scores 2025
Set type: disease
Association: gene-disease associations from automated text-mining of biomedical literature
Measurement: association by text-mining

A brain disorder characterized by episodes of abnormally increased neuronal discharge resulting in transient episodes of sensory or motor neurological dysfunction, or psychic dysfunction. These episodes may or may not be associated with loss of consciousness or convulsions.. A disorder characterized by recurrent episodes of paroxysmal brain dysfunction due to a sudden, disorderly, and excessive neuronal discharge. Epilepsy classification systems are generally based upon: (1) clinical features of the seizure episodes (e.g., motor seizure), (2) etiology (e.g., post-traumatic), (3) anatomic site of seizure origin (e.g., frontal lobe seizure), (4) tendency to spread to other structures in the brain, and (5) temporal patterns (e.g., nocturnal epilepsy) (MeSH).|A disorder characterized by recurrent seizures (Experimental Factor Ontology, EFO_0000474)

Genes, continued:
RIMS3, AQP9, KCNS1, SLC22A8, TYMP, CNTLN, PPAN-P2RY11, KDM6A, DNAAF4, CDH13, UBQLN2, GPRIN3, ROCK1, ATG12, LRRTM4, OAT, ZBTB20, SHISA9, RFX1, SEH1L, CHRM4, VIPR1, P2RY14, DNAJB1, SLC25A27,
TRNT1, ZFYVE27, SREBF1, FOXA2, BNIP3, EIF2B2, ADRB1, GDI1, UGT2B10, AVPR2, CABP4, TLCD3B, LYN, SNAP23, ZNF44, SLC25A42, MRTFA, INPP4A, UCP1, COX20, FAM107B, GPR37, VCAN, LMX1B, RHOT1,
UBE2A, KCNG4, PTK2, COQ7, CACNB3, GUK1, SLC25A15, LCN2, KCNE3, KMT2C, APLN, GAN, PDE4A, MAPK9, ORAI1, SSBP1, HIVEP2, CEL, GTPBP1, NDUFS8, C1S, SHPK, TNNI3, VASP, ECM1,
UQCRFS1, PSMB8, MIEF2, RALA, PTS, ITGAX, GABRR1, TARS2, KCTD5, CASP6, GLDN, FTH1, DENR, FLNB, IQSEC3, TET3, SIRT5, GFRA1, SMC3, CHRNA3, MLKL, IMPA2, UGT2A2, UGT2B28, NARS1,
ARHGEF6, NACC1, PSMD5, STIL, WNT3, ADRA1A, CAST, MVP, CXCL11, ADORA3, IL6R, IRF3, COL6A2, CTLA4, PRF1, TYRO3, FRMPD4, CHAMP1, NEO1, HTRA2, ANXA2, GHRH, KMT2B, UGT2A3, CYTH1,
PIGH, CD81, EN1, STMN1, SLC17A9, ZDHHC3, ROCK2, KCNK17, ANPEP, CACNG7, ACAT1, NR3C2, PRSS12, ZUP1, STX5, TGFBR2, AKT2, THBS2, THAP1, RET, EPM2AIP1, GLIS3, BSG, STXBP2, SLC35A1,
WDR26, SPHK1, TMTC1, IL9, HOPX, CTBP2, XYLT1, SMO, COX15, HDC, SLC1A5, LHX5, SHOC2, NOX1, SPTLC1, EIF4A1, LTA, KAT6B, TTC19, RBCK1, MYCN, ZNF569, TMC6, CADPS, NRN1,
SNX25, CDK4, HADH, CALM1, FAT4, SERPINF2, CTNNA2, BMP2, CRK, NDUFS3, SELENOP, ADGRL2, CTRB1, GADD45B, SORCS2, UGT2B11, AHDC1, BRD4, HADHA, SLC25A3, KIRREL3, NUBP2, MPDZ, MARK2, HNRNPA1,
NEGR1, DIABLO, SMARCB1, PLXNA4, ELAVL1, CNIH2, NANS, PTBP2, HGF, PACSIN1, GCH1, BHLHE22, UGT1A5, CELF1, LRRC7, UGT8, IL22, HDAC10, KCTD11, GRAP2, GPR17, CD38, MIP, STK24, TMLHE,
RGS12, CTRB2, VTN, PRKCD, CDK5R1, ASS1, TUBB6, BSND, ARG2, FNDC5, GH1, AXIN1, ZNF763, SLC5A1, ANOS1, PNPLA4, ALDOA, PUS1, CHGB, KCNH6, ARSL, PTPN23, AQP2, CDKN1B, CLDN3,
ALPP, ADGRL3, TTC21B, CD55, SLITRK3, MAPRE2, EIF2B4, LRP6, SPR, BMP7, WIPI1, NUCB2, LIN7A, HSD17B4, PCMT1, CHMP2B, KIF17, EMC1, SEMA6A, AGTR2, GDA, BCKDHB, PARD3, GOLGA6B, S100A10,
ZNHIT3, DUSP1, AHI1, ACADM, CD40LG, PI4K2A, KCNA7, CARTPT, KYAT1, P2RX5, RAD51, FFAR3, FTL, PFN3, DALRD3, NSUN2, TRAPPC2L, CD33, DPYSL3, GTF2I, VAMP7, RHOQ, C19orf12, LHFPL3, PFN4,
PSAT1, SDCBP, TMEM97, PUDP, SLCO2B1, FSIP1, RGS2, TRAK2, MAPK12, GUF1, ZNF501, OPALIN, SVOP, MT2A, RGS10, MANF, RAD21, CHGA, HNF1B, SCO1, PGK2, SLC13A2, B3GALNT2, ANGPT2, SCIN,
SLC22A4, CHRNB4, KIF22, PNMA3, NCSTN, ZNF629, EXOSC3, UBR5, SH3GL3, ATOH1, GCSH, ALG8, NPTXR, DNAJC12, ZNF436, PI3, TRAPPC10, DACT1, PIK3R1, ATG13, LRRTM1, PNPT1, NRF1, GRB2, WARS1,
LNPK, LOC112694756, ADCY10, SNCB, CERS2, MSI1, ASIC1, COQ8B, KMT5B, NGB, DUOX2, UFC1, ZMYND11, SPTLC2, ABCC6, LAMB1, ADCY8, CD200R1, OCRL, PPY, NDUFAF2, KIF1C, EFNA2, TIAM1, NAMPT,
RIC3, SPRED1, OGT, NPTX1, DOCK1, PDHB, AGO1, PGM1, HBEGF, ID2, CPLX2, KIF3A, HNRNPC, DLL1, STBD1, WDR73, MBNL2, RB1CC1, CCNL2, RGS5, SHTN1, CD47, PPP1CB, AIMP1, RGS8,
UPF1, TECPR2, IFIH1, NONO, NDUFAF5, PXN, GIT1, TUB, GPR34, MCL1, TMTC3, ATP6V0A1, TJP3, ROBO2, P2RY1, NRAS, RGS6, HDAC5, NPAS3, SMARCA1, HAPLN2, SLC52A2, LRRC4B, COG4, GPR35,
DIPK2A, RNASEH2C, APLNR, OGDH, MMP1, APLP1, ETV1, SIRT7, TNFSF11, LAP3, ALPI, UBQLN1, GBA2, SIRT4, CASP2, ELOVL4, ETHE1, HVCN1, NDUFAF1, FCGR2B, GATA4, RPS5, FANCL, PCDH18, ABL1,
TRMT10C, ARHGEF7, GCLM, ENTPD3, PYCARD, PLK2, LRPPRC, RRAGD, GJC3, ABCB4, WDR37, COL1A1, ARF3, YARS1, DST, TLDC2, STAR, SLC8B1, MMAA, NCOA7, MDGA1, GABRP, GNPTAB, GTPBP4, BRSK2,
SLC11A2, GPSM2, ACTN2, JAK1, LMBRD1, IL2RA, MIF, OPA1, SLC29A4, NPAS2, HAX1, ATG16L1, EFNA4, COG3, STS, PRTN3, CXCR3, PITX3, DNM3, AK5, OMA1, XPO1, DPYD, CASP7, TUFM,
TLE4, PHF24, DCLK1, BAG3, THBS4, NFU1, CRBN, NDUFS7, RAB35, MTRR, ADRA1B, CNRIP1, EXT1, SHOX, TTPA, DOCK3, SYT11, ACSL4, MT3, COL1A2, CHKB, VPS29, MAP2K2, MED17, SLC24A4,
NEU1, MAPK11, HTR5A, APOBEC1, RIPK3, LPL, IARS2, VPS13C, MYOD1, WNT5A, SEC13, ATXN2L, MTFMT, DHCR7, ID4, TMEM106B, HMBS, CRHR2, SLC29A2, KCNK6, NUMB, PAX2, JUND, CASQ2, PIK3R4,
SLC25A40, CRYAB, RIMS2, SETD2, SEC24B, SIRT6, OPRD1, CCN2, COL6A1, CD80, ANXA1, PAX3, BAD, PLPPR1, RETNLB, TENM4, PLPPR5, SAMHD1, NFS1, CYP1B1, TYRP1, ALOX15, MTMR2, ABCB11, MMAB,
RGS1, CHRNA6, CSRNP3, MIEF1, FCGR2A, SUMO1, COL17A1, RGS11, BIRC5, CEP152, SYT10, ASL, MNX1, PAICS, SNCG, GRINA, ECE1, F11R, AKR7A2, LHX3, UGDH, AMPD2, RRAGB, WASL, GZMM,
CPS1, H3-3A, NDNF, GPNMB, ROBO3, LEF1, BCKDHA, SOCS1, CEP170B, SLC35F1, RGS20, KLHL11, THBD, KDM6B, RPL13A, ATP5F1A, UNC5B, ALKBH8, ARV1, TRIP12, AP5Z1, DRC8, SLC24A2, ETFA, PNPLA6,
ABCB10, CHCHD10, SERPINA3, TMBIM4, PTPN1, BOLA3, CDKN1C, FBN1, XPO5, FXYD7, ABCA4, STXBP3, HLA-DQA1, PRDM16, CUL4B, PLEKHG4, FFAR2, RAB6A, EPHA5, RBKS, SDC1, BRPF1, ALPG, CHRNA7, ARHGEF2,
NDUFAF6, KDM5B, IDUA, BRCA2, GLA, CDH23, WNT7B, JMJD1C, APLP2, RAG1, SELENON, RALBP1, IGDCC3, ATAD3A, CAD, DNMT3L, E2F1, ASTN1, PPP1R3A, MED12, PLEC, SLC25A19, NPHP1, HMGCS1, HBB,
WIPI2, ALK, PRR5, SLC7A10, ENO1, ITGB2, HMX3, TRMT5, PDE2A, SIK3, ADAMTS4, TLR1, H1-0, GFER, SHKBP1, ERLIN2, EIF2AK4, PRKCB, COX8A, CLTCL1, EDNRA, DEAF1, NAA10, TUBB4B, C1QL3,
MTM1, CD28, CNBP, UBC, VCX3A, SLC38A9, TRAT1, DIRAS1, NXPH1, GJA4, NSD2, IGSF9B, CXCR2, SHISA7, ATP6AP1, SLC22A1, RCAN1, HTR1F, TIMP2, GH2, CACNG5, GDF15, IL16, DARS1, TTYH1,
SEMA7A, NRG3, SPARC, RPS6KA2, FGD1, H2AZ1, SNAI1, P4HTM, CPEB1, ACLY, PPP1CA, VSNL1, DOCK8, TRAPPC4, DNA2, PDE5A, PSENEN, OGG1, SLC26A4, NAAA, CMIP, ERC2, KCNE5, ATF5, FBXO7,
FAR1, ZNF77, SCT, AQP3, TCF7L2, RGS21, COASY, NOTCH2, TAAR1, STAT5B, DNAJC13, ST8SIA2, YIF1B, GNE, CDYL, PTGDS, ADAMTS3, GM2A, CDIPT, YWHAB, UBE3B, NR1H4, CTU1, MC3R, AMIGO2,
VAMP8, PPFIA2, SYBU, ST3GAL2, TIMM50, PDE4B, SESN2, GFRA2, KLHL15, CASS4, VPS18, SEPTIN5, FADD, BNIP3L, MICU1, EFNA1, CD46, ARHGAP1, EIF4B, CDNF, HNRNPA2B1, DDIT4, ARHGEF10, BMP8A, BACE2,
SLC33A1, PGF, KCTD1, SCAMP5, MARS1, GPER1, CALCR, S1PR1, SPTA1, ANG, SLC39A14, TMEM151A, PEPD, SPTBN5, ELANE, MAPK13, SRSF1, CRYM, CCDC88C, HARS1, TDP1, VEGFC, TRPV6, MOCS3, ASPNAT,
CADM2, EIF2B3, ZNF852, TNIK, TFB1M, DLD, CPT1A, TSG101, CAPN8, NDP, HNRNPDL, ZNF524, LHB, MARVELD2, RNF216, AGAP1, DIAPH3, PLXND1, SLC15A1, MAZ, UBA1, BASP1, NBAS, ERMN, RAB8A,
MPI, CSH2, USP7, NFIB, SYT7, DDHD2, KLF7, HGSNAT, AKR1B1, HLA-C, STX4, VTI1B, CXCL2, ADAMTS13, FXYD1, SUMO2, GPM6A, AMH, INPP5D, OGN, RPL10A, LPAR1, CCL17, CEBPB, ECE2,
DBP, ASPG, ADGRE5, ACSS2, PNLIP, KAT5, KIF5B, RNASEH2A, APOD, MMP7, JAM3, PIEZO2, MAP2K4, HYDIN, RNH1, TXNRD2, AOX1, CD74, UGP2, CHUK, SLC22A2, LRRC4, KIAA0753, ZNF142, RAI1,
SUN1, AOC1, SLC15A2, COX4I2, BRSK1, PHF1, CBL, PET100, TRMT1, TOP1, AFDN, SRRT, CAMK2D, SMARCE1, ADD2, PRORP, RAB3GAP2, ELAC2, CACNG1, SH2B1, CDKL1, RARS1, TNFRSF10A, AXL, EXOC6B,
CAMK1, BBS1, HESX1, NDUFAF4, MTDH, SULT4A1, PPP4C, COL6A3, SMARCC1, GP2, RGS16, ACOX1, SEMA5B, CHRNE, POLR2A, IAPP, KISS1, SLC13A1, VAMP3, BRK1, ARNT, IDS, GIPC1, ODC1, HPCA,
STOM, KIF7, PDCD1, RAB8B, FLCN, COMMD3-BMI1, ABCC3, KIAA0586, ACTN1, GPI, DUSP6, POU3F4, USH2A, SLC9A3, TSPAN7, LARS1, TRAPPC12, MOGS, ATL3, TENM3, HBD, OSGEPL1, STX3, CSH1, MYH11,
CLPB, SP3, UTRN, TGFB3, GAST, BMI1, CCNA2, SIRPA, CALCRL, DOCK4, CSMD3, BHMT, ZNF335, SH3GL1, CHD6, HBS1L, PTPRB, TMEM126B, MINAR1, STAT5A, CCL21, SLC38A10, SERPINF1, CUL1, CNIH4,
COG6, GATA3, DBI, APEX1, HIBCH, VPS50, PRKDC, CPEB4, PROCR, CELSR1, CHRNB1, PLXNB1, PRKCE, ATP2B3, CEP135, DAOA, TNFRSF21, MMP8, URM1, TRIM13, GLI2, HCFC1, LRRC26, MDGA2, SLC35C1,
EPAS1, AIFM1, PCSK1, RETN, AQP5, CEBPA, CCL20, ARL6IP5, KCTD9, KCNE4, RAB4A, H2AX, CDH15, ADGRA2, RRAS, MYBPC3, CD2AP, ABI1, DVL2, SHMT2, KAT8, LMAN1, IRF7, SEMA4C, HARS2,
ANXA7, NECAB2, PPP2R1A, TACR3, NFATC1, SPTLC3, VRK1, CCNB1, IMPA1, ABI2, POU4F1, LRFN2, DHCR24, DYSF, ADGRL1, STXBP5L, CLIC2, PRDX3, FOLH1, UNC13D, ANO1, SPART, NADK2, MET, CPE,
DHTKD1, EPHB1, ISG15, RETREG1, NKX6-1, PTGDR, EPHB3, GMPPA, VAMP4, GSX1, GC, SSTR2, CLPTM1, RMND1, TOP2A, SLC44A1, MED13, RNASEH1, CTH, SELL, CGAS, SLC7A1, MMP14, CHD1, TACC3,
CEP63, SLC6A19, CELF2, NFIL3, XRCC6, PF4, INTS8, YME1L1, PKP2, GLUD2, CCDC88A, ZDHHC17, C12orf57, SEMA3B, ACAP3, CPLANE1, KCTD2, RHOG, BHLHE40, FCGR1A, LRFN4, TUG1, CCL22, MBOAT7, FUNDC1,
COG1, SLC41A1, TBCE, ICAM3, RGS13, FZD3, SLC30A10, TRPM5, SYNDIG1, LRRC55, RAB10, NUCB1, FH, SLC18A1, ADCY3, RAB27A, PRIMA1, NT5C2, PI4KA, PROK2, MEN1, KCNK16, RAB2A, SP7, PEX10,
CORT, SLC25A46, IFNAR1, PPFIA1, RPSA, DYNC1I2, ANXA8, PPP1R12C, IRF8, BDKRB2, ADD1, SLC25A39, RPE65, ORAI2, SUZ12, AKR1C3, NDUFS6, PCDHA1, ADGRB1, GTF2IRD1, TPI1, EXT2, RAP1A, IRS2, NDST1,
PGC, SLC12A8, ESCO2, MYORG, UFSP2, SLC36A2, VPS51, LZTR1, SLCO2A1, PRDX6, HCRTR2, SEMA6D, CLSTN1, PLPPR2, YBX1, ZEB1, GLRX, GTPBP2, GLO1, RGS17, KCNJ18, EXOC7, COXFA4, ATP5F1B, GRK2,
FEN1, PFAS, PFKFB3, OLFM1, CNIH1, TRHR, ACACA, SLC45A1, NR4A3, NRROS, NEXN, GNAI1, APH1A, CDCP2, CELF3, HINT1, CDK6, SYK, C1QL1, CCR1, TMOD1, CD27, BMP8B, PTPRG, LRP12,
AVPR1B, SLC23A2, LY96, CYP2U1, LRRC52, BTK, ZNF526, TMEM165, NGDN, NDUFAF3, TIMMDC1, STON2, LCK, SELPLG, PRKAG2, BDKRB1, CHMP1A, RGS18, SERPIND1, PPP3R1, FAS, LBR, NCOR2, POMK, PDE4D,
ALDOC, NECTIN1, MEFV, GSTP1, TCF3, SLC5A11, CASTOR1, SGPL1, PFKM, CRX, TNFSF10, PCBD1, MAP1LC3A, CCR7, ATG3, TNK2, CCKAR, PTRHD1, LSS, PRKCZ, VPS54, DLK1, CTSK, GADD45A, ALMS1,
CCDC22, WDR5, MMP10, RHOB, NPAP1, ADD3, STAT2, IQSEC1, SBF1, GPRIN1, VPS11, RIT2, SMARCA5, GPHRA, SCRIB, MYCBP2, PHF8, PCYT2, PARL, SNPH, CC2D2A, LMAN2L, TOP3B, RUNX1, BBOX1,
AMFR, COPB1, CHRNB3, SP9, TRDN, SLC5A6, RFX3, GNA11, MAVS, SOX8, CYP3A7, HAMP, OPN1LW, SECISBP2, TRPV5, VPS16, INPP1, DNAJC19, ATPAF2, MCM5, LIPE, ELOVL5, TFB2M, ENDOG, PLK1,
LAMA1, H1-1, SEC22B, SERPINE2, MADD, PTPRN, PDK4, PDX1, UNC13C, ENAH, PKD1, GNPAT, ATG14, SDHAF1, IBA57, G6PC3, F7, IRAK2, TNNT2, TLE1, PLD2, SLC9B1, TET2, CORO1A, SLC26A3,
TREM1, ZDHHC15, MAST3, TNKS, SLCO3A1, MDK, GPR42, SMG6, FLT4, RAP2A, FRMD6, MYO5B, MMP16, ETV2, CYP27B1, PTPRN2, SRP9, PCSK9, TSNARE1, MAPK7, PPP1R17, NCF2, ZNF778, DIP2C, YIPF5,
ACADL, RGS7BP, LYRM7, GATA2, GATA1, RELB, DOC2B, KCNJ14, CLCA4, SRGAP2B, HLA-DRA, NOTCH2NLB, CYBA, KHDRBS1, DMPK, ENC1, ZDHHC5, SLC12A9, AP2B1, ALDH3B1, CSTA, REM1, NDUFA5, DLAT, ENPP2,
ACTA1, PCDHGA1, MGME1, MAP3K3, ADGRE2, C1QC, ESCO1, CYP17A1, ISCA2, CTU2, C16orf54, CD69, AMBRA1, ERBB3, SERPINA7, CFP, DLGAP4, CHP1, CYSLTR1, NBR1, GRP, USF1, COL3A1, HEY2, SLC19A1,
DHRS9, PTK7, ARSG, TKTL1, ATP8A1, SLC2A5, MYH6, TSPYL1, RINT1, SKP1, EPS15, ACVRL1, KCNMB2, GJB3, PHYH, KLC1, TACO1, FASN, FAAH2, IL1RAP, WT1, TNFRSF1B, PDPK1, GPC1, SLC38A11,
ESX1, SORCS3, SNRNP70, NWD1, S100A4, MCEE, TMOD4, SLC4A1, MRPS16, AJAP1, KIF26A, DUSP12, SLC9A2, ZMPSTE24, ACTL6A, PKD2L1, RBL2, EPHA3, SLC47A1, KIF1B, TLN2, PRKAB2, IRAK4, UMPS, PTX3,
CALCOCO2, PKD2, MRPS22, TIMP3, CDR2, NUBPL, SLC9A5, SCAMP1, ZNF79, RUBCN, TRIB3, CPT1C, PLAGL1, GABRR3, BCL2L2, CAMTA1, ATP2A1, MYO7A, KLK1, AQP11, ARR3, MMP12, MTCH2, TNFRSF10B, TRANK1,
SMAD7, PRKRA, MAPK8IP1, NOS1AP, MBL2, ZIC2, NFKB2, ILK, CLDN12, FZD1, ARPP21, MACF1, ATP13A4, IRF1, ANO2, MYH7, BTG2, COX5A, EMP1, TMEM161B, TFAP2A, DFFB, HNRNPH1, WNT8B, HTR3E,
TMOD3, SARS1, GGA3, FKBP1B, SLC6A15, CEP170, ALDH1A1, PCDH1, TUBA3D, THOP1, VAPA, WNK4, SLC22A3, THG1L, KCTD15, ITGB3, ATAD1, OLFML3, PLCG2, PSPH, CHKA, CCL19, POU3F1, SLITRK5, DGKQ,
SREBF2, LIPT1, AGTPBP1, ATXN7L2, BTRC, SAMD10, UFL1, CES1, KLF2, TAF4, NRG2, DGKD, PDIA3, FFAR1, PRUNE1, CSPG5, FZD4, MX1, CNGA1, ATIC, ABCD4, DGKB, NAALAD2, BLCAP, LINGO2,
METTL3, INSYN1, DVL3, UBR4, TDRP, PITRM1, NOD2, MTHFD1, CLIP1, UNC119, TSPAN6, NREP, PTGES3, FPR2, APOC3, IFITM3, UQCRC1, NUCLEOLIN, DUSP3, TNFRSF11B, LRP4, GNG2, UGGT1, MAN1B1, ELMO2,
PABPC1, CHCHD2, TRAPPC2, CYP2J2, DEGS1, PCDHA7, COX6B1, SLC25A18, STX11, GPC6, GOLGB1, RBX1, MMP24, BAZ1B, IFIT3, PLA2G2A, TNFRSF25, CDH18, CYP7B1, CNIH3, IL11, TRADD, PCP2, NDUFS5, ACP5,
ID3, UPF3A, MMP13, NEUROG3, ALCAM, FCGRT, ATXN7L1, VPS45, DMXL1, CCNA1, AMIGO1, TMEM63B, ZNF711, DCDC1, BBS10, ADGRB3, RNF170, KLK4, CBX8, TRRAP, DGKE, SLC9C1, FRA10AC1, EBF3, MYBPH,
RNF13, CHSY1, MAPK4, PAQR8, SLC28A2, BBS9, CNOT1, CFB, RHAG, DGKH, MTHFS, ATP2B1, RAB40AL, RPGRIP1L, CLIC1, CLCNKB, NXN, SPHK2, ACTA2, SLC29A3, SLC13A4, CHIA, BCAT1, SMURF1, TPMT,
LRFN5, TIPARP, SYT12, ITGA4, FAT1, SHMT1, ZACN, GNAI2, ZPR1, ITGA2B, CDH20, NID1, SARS2, AZGP1, IQGAP1, RAPGEF1, MAP4, PFKL, CTNNA1, NPAS1, MAFB, EPHB4, CHD9, DNASE1, NAA15,
DACH1, GPR85, POMGNT2, SLC36A3, KLC2, KLK6, PREX1, EEF1B2, RASGRF2, TNFAIP3, ATP1B2, FABP3, LPIN1, SMPD2, GFM2, ALKBH1, UPF2, STAG2, CELF6, APOOL, PCDHB14, KLC3, CNDP1, SMS, RTN3,
GAA, NCALD, TLR8, KCTD18, AP1S1, CRHBP, PMAIP1, FBXO40, TRIM21, PCDHB9, MEAK7, ERCC6, FDFT1, FUT4, STAG1, VEGFB, PCDHA6, SCP2, NAXE, PREP, PNP, FMN2, PCDHB1, CHCHD3, PLD3,
TEFM, CST7, CABP1, FZD7, BCR, SULT1A4, SCGN, USH1C, PAF1, FLRT3, DDHD1, BRD1, STAT6, TRIM28, UCP3, LSM2, MED27, ACP4, TSPAN12, KCTD10, DYNLL1, DIAPH1, CLASRP, TPPP, RNF2,
AKAP1, FOXD3, KCNG2, DGCR2, CHRM5, TES, MBNL3, PPP1R15B, PPP2R5C, GATA6, BAZ1A, HAO1, RXYLT1, ADCY1, PARN, CLCA1, SLC30A8, SUB1, STX16, SELENOI, FERMT2, CAMK1D, FOLR3, RAP2B, ATG9A,
MPST, SLC25A10, BBS7, S1PR3, PPP2R2C, TSPYL2, CPQ, F9, DNAJB11, CRYZ, OSGEP, CLEC7A, SLC7A3, BET1, PLXNB2, LYST, SLC9A8, SYNCRIP, APEH, SOD3, SCD, LEO1, CDON, AZIN2, EFS,
UPB1, TMEM240, ADM, PUF60, PYCR1, FRMD4A, MICOS13, PIR, MEST, CSE1L, ORAI3, ID1, VEGFD, LSAMP, CRADD, CTNND1, TGOLN2, CBLN2, IL7R, FOXC1, ATP5IF1, HSPD1, NANOGP8, IGFBP1, APOO,
MAP3K7, CNTNAP3, INPPL1, PROKR2, CDH4, STAC3, ELFN2, CPEB2, SRCIN1, VWA1, PUS7, RXRA, CTTNBP2, GNLY, SOX21, CHRD, RNMT, STMN3, DIP2B, TMEM67, CCL28, SDHD, AIRE, CASP4, CYP11B1,
PPP1CC, DCC, BCL2L13, HSD11B2, CAMSAP1, HMGA2, SOX7, STAU2, BBS4, ARHGAP4, DOK7, TUBA1C, ALG12, TSFM, PCDHB4, ADORA2B, SDCCAG8, ARHGAP26, NEU4, CSMD2, INSC, OTUD6B, ZNF41, GPR158, NPPC,
RHOT2, ERAL1, STX8, RTN2, FPR1, EMG1, PCDH20, CDKN3, EDN3, IL1R2, USP8, PCDHAC2, MTPAP, DAPK3, PSD, KIF4A, TLN1, B3GALT4, SSTR3, SLC30A4, TNFSF13B, CSK, SEC61A1, EEF1D, TYK2,
NFAT5, TIAM2, P4HA2, RAB18, CRTC1, PLCB3, SELENOS, FLOT1, TIMM8A, CES2, TFE3, ALDH9A1, MC2R, NDUFA2, HSPB8, FSCN1, RABL2B, HADHB, SMCHD1, CHCHD6, GNB2, GNRHR, PTAFR, MITF, SETDB1,
TGIF1, GCNT2, KLK3, TCN2, ARHGEF1, RBM15, ATP5PO, ITGAL, MTX1, DAPK2, FXYD2, TMEM175, CCL7, DIXDC1, CDH7, ADCYAP1R1, ALX4, SEZ6L, TRIM71, MSRB1, TOMM22, IMMP1L, THOC2, IZUMO1R, MAPK8IP2,
KIF11, MSRB2, MTCH1, PCDHA12, MRM2, ADRA2C, ANKS1B, FGR, MSRA, NFATC2, DHX30, SEMA6C, FGF23, PTGES2, LRRC38, STX6, CHEK2, CISH, MRPS34, SLC5A4, PHF10, WNT2, PDP1, ERCC8, NAV3,
PCDHA8, HSPA1A, EXTL3, RAB3IL1, SMCR8, PNMA1, SLC25A5, NSUN3, NTSR2, ARHGDIA, S1PR5, SRXN1, MPV17L, APPL1, PDCD4, HLA-DRB5, QTRT1, PPP1R15A, TPTEP2-CSNK1E, DHRS11, SHOX2, ALDH6A1, DTNA, LITAF, RAF1,
SUMO3, PIK3C2B, CSNK1D, RBMX, TSEN15, SOX4, TNFRSF19, PDP2, FGA, GART, GPR52, PCDHB10, S1PR2, HTATIP2, STT3A, DENND5B, RPLP2, MATR3, MVK, NPTN, CLCNKA, GYPC, SNX3, SLC16A10, ARL5B,
TMCO1, RASD2, XRCC1, ETS1, TRAF3, ATAD3C, NISCH, FDXR, PGAM5, ITSN2, ABCG1, ASIC5, PCDHAC1, TRIM9, SNAI2, DSG2, BMERB1, UNC5D, IFNAR2, SLC6A20, ULK4, CTF1, TENM2, SLC3A1, MGP,
MARK1, ACY1, DHX9, ARMCX5, COL2A1, ESRRA, RABL2A, SERPINH1, SLC25A6, SYT3, SLC24A3, TKT, DDX59, SGCA, GPD1L, PCDHA4, BBS2, PNPLA2, LAMA5, PANK1, MSTN, RAB7A, CHD1L, FBXO2, CISD2,
PCLO, LDB2, IARS1, TUBA1B, DCN, ZNF541, SKOR2, CASP5, DUX4, QRICH1, SRGAP1, LRRN1, CRKL, DGKZ, NCK1, TUBB8, PJA1, SNAPIN, FBL, GSDMA, SLC25A32, CD24, GALNS, BIN3, NSG1,
G6PC2, COL4A5, CDK5RAP1, PCK2, PNPLA8, OTOF, B4GALNT1, PRSS3, MAP4K4, STYXL1, NDUFA6, SLC35A3, FOXM1, UBTF, ESAM, TBC1D23, NLRP12, TWIST1, SLC5A8, CYB5R3, TUBA3E, CHEK1, USP14, BMP1, DPYS,
ZFYVE1, GGCT, VPS4A, PCDHGC3, MYO15A, SLC52A3, NEK7, CRIPT, PCDH11Y, CNPY3, EGLN1, CSNK1E, PLPPR3, TAP1, ACSS1, HK1, SIL1, MGAT1, KLHL22, PPP5C, SOST, UNC50, RNF220, LPP, SYNGR3,
GPR26, TRIO, ATP5MC1, MCCC1, GRB10, PITX2, OGDHL, GLYCTK, STMN4, IFT88, GADD45G, NNMT, PIGS, PYCR2, LRBA, APOC1, PSMD2, DIO2, XPNPEP3, SH3RF1, SLC16A6, NDRG1, UNG, KTI12
